Organism: Mus musculus
Source: miEAA, miRTarBase mature

microRNAs (1):
mmu-miR-200a-3p

microRNA set: St3gal3
